neurotrophin TRKA receptor binding
Homo sapiens, miEAA, miRPathDB GO Molecular function mature

microRNAs (10):
hsa-miR-583 hsa-miR-448 hsa-miR-302a-5p hsa-miR-218-1-3p hsa-miR-200c-3p hsa-miR-429 hsa-miR-10a-3p hsa-miR-200b-3p hsa-miR-376c-3p hsa-miR-200a-3p
